Organism: Homo sapiens
Source: Harmonizome dataset PFOCR Pathway Figure Associations 2024
Set type: pathway
Association: protein-pathway associations extracted from figures in published literature
Measurement: association by literature curation

Genes (8):
APC, CTNNB1, DKK1, LEF1, LRP5, LRP6, SMAD1, SMAD4

Gene list: PMC2797318__F2
Promising bone-related targets for rheumatoid arthritis therapy (Pathway Figure Optical Character Recognition, )
Study: PMC2797318
Link: https://pfocr.wikipathways.org/figures/PMC2797318__F2.html
